Gene list: Voltage-gated Monoatomic Cation Channel Activity (GO:0022843)
Species: Homo sapiens
Database: Enrichr library GO Molecular Function 2026
Set type: genes annotated to a Gene Ontology molecular function
Resource: http://www.geneontology.org/

Genes (77):
CACHD1 CACNA1A CACNA1B CACNA1C CACNA1D CACNA1E CACNA1F CACNA1G CACNA1H CACNA1I CACNA1S CACNA2D1 CACNA2D2 CACNA2D3 CACNA2D4 CACNB1 CACNB2 CACNB3 CACNB4 CACNG2 CACNG3 CACNG4 CACNG5 CACNG6 CACNG7
CACNG8 CATSPER1 CATSPER2 CATSPER3 CATSPER4 CYBB HCN1 HCN2 HCN3 HCN4 HVCN1 KCNA1 KCNA10 KCNA2 KCNA3 KCNA4 KCNA5 KCNA6 KCNB1 KCNC1 KCNC2 KCNC3 KCNC4 KCND2 KCNE1
KCNH2 KCNH3 KCNH4 KCNH5 KCNH8 KCNJ11 KCNK1 KCNMA1 KCNQ1 KCNQ2 KCNQ3 KCNQ4 KCNQ5 LRRC26 LRRC38 LRRC52 LRRC55 NCS1 OPRM1 PKD2 RYR1 TMC1 TMC2 TMEM109 TMEM43
TPCN2 TRPV1
